GO term: septin cytoskeleton
Species: Homo sapiens
Database: Gene Ontology annotations
Description: The part of the cytoskeleton (the internal framework of a cell) composed of septins and associated proteins. Includes septin cytoskeleton-associated complexes.
Identifier: GO:0032156
Parent terms: is a cytoskeleton
Child terms with annotated genes: septin ring (13); septin complex (13); septin collar (1)
Aspect: cellular component
Evidence codes: IEA electronic annotation

Genes annotated directly (2):
- MAPK6 (mitogen-activated protein kinase 6): located in, IEA
- MAPKAPK5 (MAPK activated protein kinase 5): located in, IEA

Further genes annotated to more specific terms (13):
SEPTIN4, SEPTIN11, SEPTIN14, SEPTIN2, SEPTIN5, SEPTIN9, SEPTIN6, SEPTIN12, SEPTIN10, SEPTIN1, SEPTIN3, SEPTIN8, SEPTIN7
